# JPH3

Organism: Homo sapiens
Source: miEAA, NPInter mature

microRNAs (38):
hsa-miR-101-3p hsa-miR-1185-5p hsa-miR-1252-5p hsa-miR-1255a hsa-miR-1255b-5p hsa-miR-1262 hsa-miR-1265 hsa-miR-1270 hsa-miR-1296-5p hsa-miR-1304-5p hsa-miR-140-3p hsa-miR-1827 hsa-miR-186-3p hsa-miR-1912-3p hsa-miR-1972 hsa-miR-2117 hsa-miR-22-3p hsa-miR-302b-3p hsa-miR-302c-3p hsa-miR-302d-3p hsa-miR-30c-1-3p hsa-miR-30c-2-3p hsa-miR-3130-3p hsa-miR-3182 hsa-miR-323a-3p
hsa-miR-372-3p hsa-miR-373-3p hsa-miR-4269 hsa-miR-4271 hsa-miR-448 hsa-miR-548g-3p hsa-miR-551a hsa-miR-576-3p hsa-miR-605-5p hsa-miR-620 hsa-miR-664a-3p hsa-miR-890 hsa-miR-940
